microRNA set: GO0071565 nbaf complex
Species: Mus musculus
Database: miEAA, miRWalk GO mature

microRNAs (11):
mmu-miR-122-5p mmu-miR-124-3p mmu-miR-136-5p mmu-miR-19b-3p mmu-miR-30e-5p mmu-miR-324-3p mmu-miR-340-5p mmu-miR-541-5p mmu-miR-758-3p mmu-miR-7b-5p mmu-miR-9-5p
